# ZNF273 (zinc finger protein 273)

Organism: Homo sapiens
Source: ChEA3 tissue library, ovary
Content: genes co-expressed with the factor in samples of this tissue

Co-expressed genes (300):
PCDHA4, ABHD18, LYRM7, SLC35E3, OPHN1, GABPB2, ASTN2, RASGRP3, CCDC125, LRRC57, HNRNPA1P54, TBC1D8B, RIPPLY3, ZNF766, ZNF101, FRK, CYB5R5, NOPCHAP1, TRIM73, KLRD1, FAM221A, HELB, SEPTIN7P2, ODF2L, RPAP2,
PEAK1, ZBTB25, MROH7, CCDC122, WDPCP, TRMT9B, NDUFV3, AC073065.3, ATXN3, GPR82, TSLIG3C, ATCAY, ZNF426, EFCAB12, ASB3, MTRFR, FAM228B, CA5A, MYLK3, ADAMTSL3, EPB41L4A, FSIP2, MAB21L3, DPPA4, TOGARAM2,
KCNB1, ZC3H6, GFI1B, ZNF26, GK5, METTL2B, SSTR2, MIPOL1, TMEM45A, MORC4, SLC1A6, ZNF506, ZBTB8A, MPV17L, KPNA5, CYP3A5, KIAA1328, CDKL5, FAM241A, AC000367.1, TMEM212, RP11-814E24.1, TSPAN10, BLOC1S6, ZC3H11D,
POU2AF1, AC092933.4, NANOG, PLCXD3, GIMAP2, TMEM192, TRIM72, ZNF670-ZNF695, GTF2IP7, ZNF844, PLA2G4C, ZNF66, CFAP107, AGO3, MPLKIP, CCT6B, HHLA2, SAG, EFCAB11, STK33, L2HGDH, FGF13, GNRHR2, RP11-809N15.3, KCNK6,
YIPF4, RP3-499B10.3, IGHVII-30-43, CACNA1D, AC063976.7, CLN5, ZNF492, NEGR1, RP11-74M13.4, HLA-V, UNC80, RASEF, KLLN, PSG2, CTB-159G17.3, PIPSL, USHBP1, HOOK3, PCDH11Y, GSTO2, ABCC9, NSRP1, ZNF445, NPM1P40, CCDC169,
RND1, C17orf75, NAP1L6P, FAM133DP, USP33, ARMC10, ZNF557, OLA1P2, OR51R1P, RP11-510I6.2, C4orf36, ZNF829, BORCS8, RP1-76C18.1, DMAC2L, NECTIN4-AS1, ZNF321P, C12orf76, LPAL2, AL691477.1, LCLAT1, ADAMTS4, NUPR1, RP11-307A17.2, RPS6P20,
SOD2, AC144838.2, ORAI2, PKD2L2, OSTCP2, ALG11, ACADSB, ZC3H8, NUP42, SCAI, POU5F2, HLA-DQA1, REXO1L1P, S100PBP, MDM4, ZNF713, ZNF382, ZNF37BP, LRMDA, ADCY2, PGBD4, AC007347.1, CYB5R4, ZNF43, RILPL2,
UBXN2A, TBXA2R, CFAP74, LRRD1, NPFFR1, SPATA6L, CTD-3092A11.3, ETFBKMT, ZNF554, ACTR3BP2, BTBD7P1, CACNA1A, OR7E94P, RPS6KA5, DAPK2, SLC38A6, KIAA2012, IFT81, GTPBP10, FAM135B, PDE12, ZNF726, ADAM32, CFAP68, CD96,
SLC16A10, ALPK1, SETBP1, TIGD1, AL354828.2, DMRTC1B, ORC4, ZNF587, AACS, ZNF788P, CYSLTR1, CYP4F8, LDHAL6CP, HINFP, ZNF20, BTBD19, AFMID, SKINT1L, GSDMB, ZNF90, AP4S1, SPMIP5, INTU, SLC7A15P, ZNF397,
POLB, MORN3, SCD5, MEFV, FAM204BP, TCEANC2, ZNF396, ABCB10P3, AC003045.1, HRH4, P2RX5-TAX1BP3, PNPT1, MTCYBP15, RPLP0P2, CTA-369K23.1, CFLAR, RP11-536C10.3, LINC02898, OR10J8P, AC004824.1, AC004824.2, NME7, CNR2, SULT1B1, ZNF585B,
ZNF100, TACC2, RP11-59E19.3, ABRAXAS1, SLC4A1APP2, AC073657.1, CADM1, AC110926.4, PCSK5, HMGB1P39, DDX50P1, SLC15A1, ZNF546, CCR4, RP11-111M22.2, SPTLC3, PNLIPRP1, MTND6P14, DPY19L2P2, TVP23C, FBXL18, ZKSCAN3, MRPL42, ZNF814, PCDHB1,
CCNT2P1, RP11-484L7.1, CTD-2311M21.2, DDHD1, KYNU, ZNF585A, CHST6, FUT1, MTND5P17, MTND2P20, AC110299.5, CEP43, CCL5, PPP1R26P3, RP11-566K19.12, CCDC90B, SLC4A8, RP11-286N22.8, ZNF7, RGS9, KCNJ6, CFAP53P1, CT476828.21, CT476828.5, GDPGP1
